Organism: Rattus norvegicus
Source: Alliance of Genome Resources disease annotations
Evidence codes: IEA electronic annotation

Associated genes (1):
- Mymx (myomixer, myoblast fusion factor): implicated via orthology, IEA based on MYMX (Hsa), Mymx (Mmu)

Disease: Carey-Fineman-Ziter syndrome 2
A Carey-Fineman-Ziter syndrome characterized by motor developmental delay, facial weakness, hypotonia, growth restriction, feeding difficulties, and velopharyngeal insufficiency that has material basis inhomozygous mutation in MYMX gene on chromosome 6p21.
Identifier: DOID:0061116
Synonyms: CFZS2
Parent terms: is a autosomal recessive disease; is a Carey-Fineman-Ziter syndrome
